# protein-RNA adaptor activity (GO:0140517)

Organism: Homo sapiens
Source: miEAA, GO Annotations indirect mature

microRNAs (183):
hsa-let-7a-3p, hsa-let-7a-5p, hsa-let-7b-5p, hsa-let-7e-5p, hsa-miR-107, hsa-miR-122-5p, hsa-miR-1237-5p, hsa-miR-124-3p, hsa-miR-1250-3p, hsa-miR-125a-5p, hsa-miR-125b-5p, hsa-miR-1273h-5p, hsa-miR-128-3p, hsa-miR-1295a, hsa-miR-1298-3p, hsa-miR-132-3p, hsa-miR-143-5p, hsa-miR-149-3p, hsa-miR-150-5p, hsa-miR-1587, hsa-miR-15a-3p, hsa-miR-181a-5p, hsa-miR-181c-5p, hsa-miR-1827, hsa-miR-183-5p,
hsa-miR-193b-5p, hsa-miR-197-3p, hsa-miR-204-3p, hsa-miR-210-3p, hsa-miR-224-5p, hsa-miR-24-3p, hsa-miR-25-5p, hsa-miR-26b-5p, hsa-miR-27a-3p, hsa-miR-28-3p, hsa-miR-3065-3p, hsa-miR-30a-3p, hsa-miR-30a-5p, hsa-miR-30b-3p, hsa-miR-30c-1-3p, hsa-miR-30c-2-3p, hsa-miR-30d-3p, hsa-miR-30e-3p, hsa-miR-3135b, hsa-miR-3140-3p, hsa-miR-3170, hsa-miR-3189-3p, hsa-miR-3192-5p, hsa-miR-3199, hsa-miR-328-5p,
hsa-miR-335-5p, hsa-miR-339-5p, hsa-miR-3620-5p, hsa-miR-3652, hsa-miR-365a-5p, hsa-miR-365b-5p, hsa-miR-3664-3p, hsa-miR-3689a-3p, hsa-miR-3689b-3p, hsa-miR-3689c, hsa-miR-3691-3p, hsa-miR-370-3p, hsa-miR-378g, hsa-miR-3929, hsa-miR-4282, hsa-miR-4284, hsa-miR-4305, hsa-miR-4314, hsa-miR-4421, hsa-miR-4430, hsa-miR-4433a-3p, hsa-miR-4447, hsa-miR-4453, hsa-miR-4472, hsa-miR-4478,
hsa-miR-4488, hsa-miR-4492, hsa-miR-4498, hsa-miR-4505, hsa-miR-4538, hsa-miR-4646-5p, hsa-miR-4649-3p, hsa-miR-4656, hsa-miR-4675, hsa-miR-4684-5p, hsa-miR-4695-5p, hsa-miR-4697-5p, hsa-miR-4699-3p, hsa-miR-4703-3p, hsa-miR-4716-5p, hsa-miR-4717-5p, hsa-miR-4722-5p, hsa-miR-4728-5p, hsa-miR-4741, hsa-miR-4768-3p, hsa-miR-4781-3p, hsa-miR-4786-5p, hsa-miR-485-5p, hsa-miR-487a-5p, hsa-miR-487b-5p,
hsa-miR-5001-5p, hsa-miR-504-3p, hsa-miR-510-5p, hsa-miR-512-5p, hsa-miR-548a-5p, hsa-miR-548ab, hsa-miR-548ad-5p, hsa-miR-548ae-5p, hsa-miR-548ak, hsa-miR-548am-5p, hsa-miR-548ap-5p, hsa-miR-548aq-5p, hsa-miR-548ar-5p, hsa-miR-548as-5p, hsa-miR-548au-5p, hsa-miR-548av-5p, hsa-miR-548ay-5p, hsa-miR-548b-5p, hsa-miR-548bb-5p, hsa-miR-548c-3p, hsa-miR-548c-5p, hsa-miR-548d-5p, hsa-miR-548h-5p, hsa-miR-548i, hsa-miR-548j-5p,
hsa-miR-548k, hsa-miR-548l, hsa-miR-548o-5p, hsa-miR-548w, hsa-miR-548y, hsa-miR-559, hsa-miR-5693, hsa-miR-5698, hsa-miR-5699-3p, hsa-miR-5704, hsa-miR-5787, hsa-miR-593-3p, hsa-miR-619-5p, hsa-miR-647, hsa-miR-6499-3p, hsa-miR-6506-5p, hsa-miR-652-3p, hsa-miR-653-3p, hsa-miR-658, hsa-miR-665, hsa-miR-6722-5p, hsa-miR-6736-3p, hsa-miR-6778-3p, hsa-miR-6779-5p, hsa-miR-6780a-5p,
hsa-miR-6785-5p, hsa-miR-6788-5p, hsa-miR-6795-5p, hsa-miR-6799-5p, hsa-miR-6808-5p, hsa-miR-6812-3p, hsa-miR-6813-3p, hsa-miR-6814-5p, hsa-miR-6818-3p, hsa-miR-6829-5p, hsa-miR-6840-3p, hsa-miR-6842-3p, hsa-miR-6855-5p, hsa-miR-6883-5p, hsa-miR-6884-5p, hsa-miR-6885-3p, hsa-miR-6885-5p, hsa-miR-6887-5p, hsa-miR-6890-5p, hsa-miR-6893-5p, hsa-miR-6895-3p, hsa-miR-7106-5p, hsa-miR-7109-5p, hsa-miR-7160-5p, hsa-miR-762,
hsa-miR-7852-3p, hsa-miR-7977, hsa-miR-8052, hsa-miR-8054, hsa-miR-885-3p, hsa-miR-887-5p, hsa-miR-92a-2-5p, hsa-miR-940
